# negative regulation of epithelial cell proliferation (GO:0050680)

Organism: Rattus norvegicus
Source: miEAA, GO Annotations mature

microRNAs (1):
rno-miR-29b-3p
